Pathway: Signaling events mediated by VEGFR1 and VEGFR2
Species: Mus musculus
Database: NCI-Nature Pathway Interaction Database, Enrichment Map gene sets
Note: members projected from human orthologs

Genes (63):
- Akap1 (A kinase anchor protein 1)
- Akt1 (Akt serine/threonine kinase 1)
- Arf1 (ARF GTPase 1)
- Braf (B-Raf proto-oncogene, serine/threonine kinase)
- Camkk2 (calcium/calmodulin-dependent protein kinase kinase 2, beta)
- Cav1 (caveolin 1, caveolae protein)
- Cbl (Cbl proto-oncogene)
- Cdh5 (cadherin 5)
- Ctnna1 (catenin alpha 1)
- Ctnnb1 (catenin beta 1)
- Dnm2 (dynamin 2)
- Fbxw11 (F-box and WD-40 domain protein 11)
- Fes (Fes proto-oncogene, tyrosine kinase)
- Flt1 (FMS-like tyrosine kinase 1)
- Fyn (Fyn proto-oncogene, Src family tyrosine kinase)
- Gab1 (growth factor receptor bound protein 2-associated protein 1)
- Grb10 (growth factor receptor bound protein 10)
- Grb2 (growth factor receptor bound protein 2)
- Hgs (HGF-regulated tyrosine kinase substrate)
- Hsp90aa1 (heat shock protein 90, alpha (cytosolic), class A member 1)
- Hsp90ab1 (heat shock protein 90 alpha (cytosolic), class B member 1)
- Iqgap1 (IQ motif containing GTPase activating protein 1)
- Itgav (integrin alpha V)
- Itgb3 (integrin beta 3)
- Kdr (kinase insert domain protein receptor)
- Map2k1 (mitogen-activated protein kinase kinase 1)
- Map2k2 (mitogen-activated protein kinase kinase 2)
- Map2k3 (mitogen-activated protein kinase kinase 3)
- Map2k6 (mitogen-activated protein kinase kinase 6)
- Mapk1 (mitogen-activated protein kinase 1)
- Mapk11 (mitogen-activated protein kinase 11)
- Mapk14 (mitogen-activated protein kinase 14)
- Mapk3 (mitogen-activated protein kinase 3)
- Mapkapk2 (MAP kinase-activated protein kinase 2)
- Myof (myoferlin)
- Nck1 (non-catalytic region of tyrosine kinase adaptor protein 1)
- Nck2 (non-catalytic region of tyrosine kinase adaptor protein 2)
- Nos3 (nitric oxide synthase 3, endothelial cell)
- Pak2 (p21 (RAC1) activated kinase 2)
- Pdpk1 (3-phosphoinositide dependent protein kinase 1)
- Pik3ca (phosphatidylinositol-4,5-bisphosphate 3-kinase catalytic subunit alpha)
- Pik3r1 (phosphoinositide-3-kinase regulatory subunit 1)
- Plcg1 (phospholipase C, gamma 1)
- Prkaca (protein kinase, cAMP dependent, catalytic, alpha)
- Prkca (protein kinase C, alpha)
- Prkcb (protein kinase C, beta)
- Prkcd (protein kinase C, delta)
- Ptk2 (PTK2 protein tyrosine kinase 2)
- Ptk2b (PTK2 protein tyrosine kinase 2 beta)
- Ptpn11 (protein tyrosine phosphatase, non-receptor type 11)
- Ptpn2 (protein tyrosine phosphatase, non-receptor type 2)
- Ptpn6 (protein tyrosine phosphatase, non-receptor type 6)
- Ptprj (protein tyrosine phosphatase receptor type J)
- Pxn (paxillin)
- Raf1 (Raf1 proto-oncogene, serine/threonine kinase)
- Rhoa (ras homolog family member A)
- Rock1 (Rho-associated coiled-coil containing protein kinase 1)
- Sh2d2a (SH2 domain containing 2A)
- Shb (src homology 2 domain-containing transforming protein B)
- Src (src proto-oncogene, non-receptor tyrosine kinase)
- Vcl (vinculin)
- Vegfa (vascular endothelial growth factor A)
- Vtn (vitronectin)
